Highly expressed in Islet alpha cell
Mus musculus, miEAA, Cellular miRNAome Highly expressed mature

microRNAs (9):
- mmu-miR-191-5p
- mmu-miR-192-5p
- mmu-miR-7b-5p
- mmu-miR-26a-5p
- mmu-miR-99b-5p
- mmu-let-7c-5p
- mmu-miR-375-3p
- mmu-let-7f-5p
- mmu-miR-125a-5p
